Organism: Homo sapiens
Source: KEA3, GTEx.coexp library
Content: genes co-expressed with the kinase across GTEx samples

Co-expressed genes (299):
PSD, TNFSF13, GRPR, KLHL42, TSPYL3, PRICKLE2, MPHOSPH8, ARMCX4, FOXA2, TCF21, FOXF2, NINL, ZC4H2, BCHE, LRRC3-DT, ENKD1, TMEM248, MMP21, VAV2, RGS2, SAXO6, ARMC9, SLC38A10, ZNF496, RUSF1,
GSAP, TNRC18, TDRP, PLA2G2C, SERP1, B3GALT5-AS1, PNLIPRP1, PCDHAC1, SEMA3A, SPATA13, LINC01238, DIO3OS, ZFTA, ZNF512, SIGLEC16, SLC25A6, DGKE, RPL5, FOXF1, RBM6, CCS, MAMDC2, HELZ, PBX1, TSHZ1,
RPL3, LMF2, C7, DCUN1D4, PABIR3, SSBP4, TMEM198, SYBU, NXPH2, FGFR4, LINC02126, ANTXR2, QTRT1, ERICH5, LRIG1, RBP1, FAM138B, LZTR1, OCRL, INSR, GPC4, SRSF7, WDR6, MDK, BMP3,
CPZ, DCHS1, RPL15, DOCK4, USP12, SCTR, FARP1, TACR2, KIAA1549, PCDHB1, ERO1B, PKHD1, FOXL2, DMXL2, CCDC149, KLHL23, ARMCX3, SEC63, ALDH1A1, PNCK, NKX3-2, RPRM, P4HTM, JMY, PTMS,
CDK10, SLC25A27, CDK20, ATM, CHST15, EML1, STON1, PLEKHH2, CRYGD, PLPP5, EPCIP, SHANK2, SIDT2, CDH23, DIP2C-AS1, MSLN, NRP2, MNX1-AS2, RABL2B, MEIS2, STIM2, FAM174B, PI4KAP2, MTMR12, SLC29A3,
CHRM3-AS1, HEMK1, WFS1, INPPL1, BNC2, LRRN4, NDNF, RARB, SIGLEC11, NR5A2, HOXB3, MEIS1, WLS, FOXP1, NAXD, SUPT7L, ZC3H12B, TSPAN13, SULT1C4, TBC1D30, FAXC, ADAMTS9-AS1, DTX3, CNGA3, SCMH1,
SHC2, TTC28, ARX, CFAP44, LINC02532, CHRM3, ZNF33B, TMEM8B, PBX2, DISP1, IFT172, SLC43A1, PPP2R2D, EBF4, UBXN10, PSMA3-AS1, ARRB1, FOXL2NB, PDX1, TTC14, RGL1, EPHA7, FNDC3A, FENDRR, HHIP-AS1,
TBC1D2B, ZNF98, STK36, ZNF444, FAM149A, RBMX, N4BP2L1, EMILIN1, TTC17, PITPNM2, ARHGEF26, WT1-AS, TECPR1, LINC01799, GALNT10, RNF212, KLF3-AS1, ENOX1, SYNGAP1, TTC28-AS1, ZNF503, ZNF37BP, KIAA0753, RAB40A, ROR2,
ADISSP, RBM5, PPP1R9A, CD27-AS1, CEP126, AFAP1-AS1, ANKS1A, CACNA1H, GCC2, PTPRN2, PGM5P4-AS1, THUMPD1, ALOX15, PWWP3B, GUCY1B1, DENND2A, ZDBF2, FXYD6, SPINK1, TTC8, LETMD1, FZD5, FLRT2, SUCO, CHD3,
MYLK, PBX3, BEND5, POGZ, SYDE2, HAND2-AS1, HOXB4, HLF, CEP290, LRRN2, CELF6, INTU, CXXC4, PBXIP1, WT1, CFAP91, ZNF775, ROBO3, PABPC1L, C20orf96, HOXB-AS3, LINC02021, DYNC2LI1, VIPR2, RFC1,
TRO, PLCB1, NT5DC3, BHLHA15, GAS1RR, LMO3, PAK3, SLC35E2B, INTS3, ARSL, TENM4, WFIKKN2, FOXP2, SLC39A8, ADRB3, RPH3AL, TARID, TMEM51, PCDHB5, CACNB2, ACSM3, WDR19, CDK9, LINC02360, SYTL4,
LINC01829, WDR13, SNHG7, GP2, CDK5RAP3, TSHZ3, EFCC1, EML5, TMEM98, KIRREL2, TIPE1, ZMYM3, TOX, GATAD1, BLTP1, AHSA2P, GLP2R, ZNF37A, ALMS1P1, HAND2, KLHDC8A, TRAF5, BBS1, TIA1

Kinase: DAPK1 (death associated protein kinase 1)
